Organism: Homo sapiens
Source: ChEA3 tissue library, all tissues
Content: genes co-expressed with the factor in samples of this tissue

Co-expressed genes (300):
RP11-90O23.1, ZNF781, CTD-2623N2.3, RP11-383G10.1, RP11-133L14.2, GS1-124K5.7, OVCH1, RP11-420A21.1, ASCL4, SNAPC5P1, FGD6, HTR4, ZNF37CP, RP11-700F16.2, HERC2P7, OTUD7B, RP11-252A24.8, ZFP30, CLPSL2, RPL21P13, RPL21P122, CTC-360J11.4, HTN3, CIPC, PSMD12,
AC060834.2, NKAP, NDUFA5, TTLL13, FAM185BP, SUCLG2P4, HPSE, KCNJ14, POTEC, RP11-578F21.3, OR7D2, SUMO4, EIF1AD, CFAP77, C19orf67, SLC9D1, AC016582.2, RP11-286N22.8, NR1I3, RP13-228J13.6, RP11-453N18.1, USP9YP4, ZNF736, CTD-2006C1.10, FCRL5,
SRD5A1, RP11-680E19.1, RP11-749H20.3, LNP1, EEF1B2P3, HTRA4, SLC22A16, SPATA6L, CTXND1, ZNF37BP, SPATA2P1, DPF3, NPIPA2, ITGAD, TEX35, ASPA, FOXL2NB, AGBL4, RP11-176H8.1, SEL1L2, PDCD6IPP2, EFCAB6, EPPIN, CSTL1, GLIPR1L2,
CEP78, GDF5-AS1, AP002962.1, RP5-1198O20.5, RP11-47I22.4, IGHVII-23-1, FAM111B, RBM7, TAFA4, SCART1, EEF1DP3, ZNF224, LY6G6F, CTD-2186M15.1, TMC2, MAPRE2, RP11-507M3.1, NANOGP1, RP11-484L7.2, RP11-15G8.1, CCDC169, LDHAL6CP, RP11-690G19.4, SULT1B1, OTUD6A,
CPN2, ARMC8, NSA2, C15orf61, PTPN14, ULBP1, CROT, EPS15P1, KCNE4, BCL2L15, NPAP1, KCNV1, PCDHA4, CLEC1B, TIGD1, BMS1P17, EYS, POLR1G, ASB4, SMIM31, RP11-693N9.2, ATP6AP1L, FAM13A, FAM227A, TCTN1,
RP11-562I5.2, TOGARAM2, RP11-515E23.1, GABRR1, ANGEL2, ODAPH, RP11-397E7.1, CYP2U1, PDZD7, AP000705.8, SLC9A4, WBP2NL, NOX5, MED23, CCDC122, TCF23, STPG1, ZRANB3, AKR7L, ZBTB8B, C2orf92, ACBD7, ZDHHC15, AP4S1, TXNDC12,
HTN1, ATP5MJ, ISM2, DIPK2B, TSLIG3C, PTPRVP, KCTD19, RP5-1000K24.2, HYPK, GALNTL5, MCF2L2, HCAR1, L2HGDH, CRPPA, AL354822.1, NVL, NAPG, GLRA1, OPHN1, IL12RB2, HERC2P8, HERC2P5, OLA1P3, VBP1, NXNL2,
RP11-678L1.1, GOLGA2P11, ZNF19, MMS22L, SH2D6, FBXO15, AFF3, CFAP221, RP11-597G23.1, PDE6A, LIPC, ASB3, TMEM182, CLN5, ST6GAL2, GTF2IRD2, ZNF619, ZNF793, CDKL5, CTC-281F24.3, ANKRD36BP2, CA5A, CFAP69, XKR9, CATSPERG,
SRSF12, MGAT4C, ZNF195, DSPP, ZC3H11D, FAM221B, MED15P9, NPFFR1, WDR17, PMCHL1, GLRA3, MYLK3, TSGA13, ANKLE1, COQ6, CTH, SETMAR, RP11-153M7.3, YWHAQP5, PIBF1, C4orf36, USHBP1, TMEM78, SIM1, ZNF969P,
PABPC1P11, DENND2C, AC005176.2, NUP133, SPRYD4, AC156455.2, SLC19A4P, CTD-2206N4.4, ARHGAP28, ZSCAN30, FER, DOCK8-AS1, SSX13P, PHF2P2, INTU, ZNF280D, CRYBB2P1, SEC14L6, PPP5D1P, RPS20P22, PAAF1, RANBP17, FBXO25, RP11-177B4.1, HHAT,
CABP4, ARHGEF10, UGGT2, ABC7-42404400C24.1, ADAM5, ATP11A, MIPOL1, UVSSA, ZNF292, FAM221A, PPM1D, DISP2, FTLP10, PCDHB13, CTD-2554C21.2, PKD1L2, WNK3, OPA3, ALG10, AP006285.1, AP006285.2, TRAPPC3L, VAV3, ZNF716, PROX2,
CTD-2521M24.4, TCAF2, ABCC9, GSTO2, RPGRIP1L, RASA4CP, FRK, CLHC1, EFCAB11, KRT8P15, CCDC38, NYAP2, ZNF99, TPK1, ASZ1, C10orf67, CCNB3P1, RPL29P23, ZMYM6, RP11-455G16.1, SLC4A1AP, PFN1P2, KCNG4, ZBTB8A, ZNF37A

Transcription factor: ZNF425 (zinc finger protein 425)
